Organism: Homo sapiens
Source: Enrichr library Tissue Protein Expression from ProteomicsDB
Set type: proteins with high abundance in a cell line or tissue by mass spectrometry
Resource: https://www.proteomicsdb.org/

Genes (301):
ABO, ABTB3, ADGB, ADGRF1, ADGRG3, ADNP2, AFDN-DT, AMIGO2, AP1S3, APCDD1L, ARHGAP28, ARMCX4, BATF2, BBS1, BEND2, BFAR, BICC1, C14orf119, C3P1, C6orf62, CACNG7, CAMSAP2, CASD1, CBFA2T3, CC2D2A,
CCDC24, CCND1, CD70, CDADC1, CDC42SE1, CDCP1, CDH10, CDKN1A, CDYL2, CENPM, CHAC2, CHTF18, CIMIP1, CLEC4E, CLSTN3, CMTM2, CMTM3, CNBD1, COL16A1, COL21A1, CPA4, CPEB1, CPNE7, CTC1, CYP2A13,
CYP4F22, CYP7A1, DCBLD2, DDIT3, DDX11L8, DENND3, DGAT2, DHX40, DISC1, DLX3, DNAJC30, DNASE1L3, DOK5, DZIP1L, EIF1B, EMCN, EPOP, EREG, ETV4, FABP2, FAM181A, FAM217A, FAM53C, FANCD2, FBXO9,
FEM1B, FGFR1, FMO2, FOXQ1, FRMD3, FRMD7, FRS3, GADD45B, GFRAL, GINS2, GINS3, GLIPR1, GPR55, GRK1, GRM3, GTF2E2, HAVCR1, HCRTR1, HELZ, HEY1, HIGD2A, HLTF, HOXC13, HRCT1, HTR1D,
IER2, IFT140, INHBA, INS, ISL1, ITGB8, ITPKC, KCNA7, KCNV1, KCTD3, KDM5C, KIAA0513, KIFC3, KIRREL1, KIRREL3, KLHDC4, KLHL13, LILRA1, LIMK1, LINC03042, LINGO4, LRRN4, LTBR, LYRM1, MAGEA11,
MAGEB1, MAGEL2, MBTPS1, MED10, MED29, MEI4, METTL5, MFSD6L, MID1, MIDN, MINDY4B, MLLT11, MORN1, MOS, MTFP1, NAT14, NEBL, NECAB3, NEK5, NEMP2, NF2, NFATC2IP, NIPA1, NKD1, NKX6-3,
NLK, NMBR, NME4, NOC4L, NOL12, NOXO1, NPC1L1, NR2F2, NR4A2, NSUN5, OGFOD1, OLFM1, OR13C8, OR51F2, OR51Q1, OR56B2, P3H2, P4HTM, PARG, PCDH11Y, PCDHGA2, PCGF1, PDE10A, PDILT, PER3,
PIGN, PIK3R5, PLA2G6, PMF1, PNPLA3, POGLUT2, POLA2, POLD4, POMP, PPDPF, PRDM2, PRECSIT, PRKAA2, PRMT3, PTPRQ, PXK, RAB5IF, RAPGEFL1, RASGEF1C, RBL2, RGPD5, RGS14, RIPK4, RIPOR1, RND3,
RNF145, RXFP3, RYR2, SBK2, SCAPER, SEC22A, SENP1, SERF1A, SERTAD4, SH3BP4, SLC18A1, SLC22A3, SLC29A4, SLC2A10, SLC2A11, SMAGP, SMARCAD1, SMPD1, SMURF2, SOX5, SOX8, SP9, SPATA8, SPC25, SPOCK3,
SPTSSB, SS18L2, ST3GAL3, ST6GALNAC4, STAT4, STK33, SYCP2L, SYT10, SYT5, TAS1R3, TAS2R8, TBC1D29P, TEX13A, TEX47, TGFA, TMEM218, TMEM223, TMEM240, TMEM35B, TMEM98, TMPRSS11F, TMPRSS6, TNF, TNFAIP1, TNFRSF6B,
TNRC6A, TRAF5, TRAPPC6A, TRHDE, TRIM31, TRIM41, TRPC7, TRPV6, TSGA13, TTC13, TTC33, TTK, TTLL2, TUSC2, TUSC3, TYSND1, UBASH3B, UBE2W, UQCRFS1P1, USP2, USP38, UTF1, VMA12, WDR6, XBP1,
ZBTB42, ZBTB45, ZDHHC4, ZFAND2A, ZFAT, ZFTRAF1, ZNF107, ZNF222, ZNF329, ZNF366, ZNF382, ZNF394, ZNF404, ZNF41, ZNF43, ZNF597, ZNF646, ZNF695, ZNF699, ZNF761, ZNF776, ZNF777, ZNF880, ZNFX1, ZSCAN20,
ZSWIM5

Set: UO-31 cell
